Compound: MLS001048862
Species: Homo sapiens
Database: Probes & Drugs

Targets (7):
- AMPC: biochemical pActivity 4.55
- APAF1 (apoptotic peptidase activating factor 1): biochemical pActivity 5.07
- KDM4E (lysine demethylase 4E): biochemical pActivity 4.4
- L3MBTL1 (L3MBTL histone methyl-lysine binding protein 1): biochemical pActivity 5.7
- MAPT (microtubule associated protein tau): biochemical pActivity 4.35
- POLB (DNA polymerase beta): biochemical pActivity 5.15
- RECQL (RecQ like helicase): biochemical pActivity 4.45
